Organism: Homo sapiens
Source: Harmonizome dataset GO Biological Process Annotations 2015
Set type: biological process

Genes (7):
SOX17 SFRP2 FGFR1 BMPR1A DKK1 MESP1 WNT3A

Set: regulation of mesodermal cell fate specification
Any process that modulates the frequency, rate or extent of mesoderm cell fate specification. (Gene Ontology, GO_0042661)
Link: http://amigo.geneontology.org/amigo/term/GO:0042661
